Compound: CHEMBL483991
Species: Homo sapiens
Database: Probes & Drugs

Targets (6):
- PTGDR (prostaglandin D2 receptor): biochemical pActivity 9.26; cellular pActivity 9.49
- PTGDR2 (prostaglandin D2 receptor 2): biochemical pActivity 5.32
- PTGER1 (prostaglandin E receptor 1): biochemical pActivity 4.54
- PTGER2 (prostaglandin E receptor 2): biochemical pActivity 5.4
- PTGER3 (prostaglandin E receptor 3): biochemical pActivity 6.07
- TBXA2R (thromboxane A2 receptor): biochemical pActivity 5.39; cellular pActivity 6.03
